thoracic ganglion
Mus musculus, Alliance of Genome Resources curated wild-type expression

Identifier: EMAPA:17158
Parent terms: is a paravertebral ganglion
Aspect: anatomical structure

Genes expressed here (557):
- Washc5: (TS23, RNA in situ) PMID:21267068
- Rgl2: (TS23, RNA in situ) PMID:21267068
- Cacybp: (TS23, RNA in situ) PMID:21267068
- Lrrn2: (TS23, RNA in situ) PMID:21267068
- Cmas: (TS23, RNA in situ) PMID:21267068
- Nova2: (TS23, RNA in situ) PMID:21267068
- Ppfia3: (TS23, RNA in situ) PMID:21267068
- Gripap1: (TS23, RNA in situ) PMID:21267068
- Utp4: (TS23, RNA in situ) PMID:21267068
- Fasn (fatty acid synthase): (TS23, RNA in situ) PMID:21267068
- Ap3b2: (TS23, RNA in situ) PMID:21267068
- Lrp11: (TS23, RNA in situ) PMID:21267068
- Bdh1: (TS23, RNA in situ) PMID:21267068
- Tmem63b: (TS23, RNA in situ) PMID:21267068
- Acot7 (acyl-CoA thioesterase 7): (TS23, RNA in situ) PMID:21267068
- Rimoc1: (TS23, RNA in situ) PMID:21267068
- Ptprn: (TS23, RNA in situ) PMID:21267068
- Csn1s2a: (TS23, RNA in situ) PMID:21267068
- Bltp2: (TS23, RNA in situ) PMID:21267068
- Tox (thymocyte selection-associated high mobility group box): (TS23, RNA in situ) PMID:21267068
- Dlgap2: (TS23, RNA in situ) PMID:21267068
- Zwint: (TS23, RNA in situ) PMID:21267068
- Cxxc4: (TS23, RNA in situ) PMID:21267068
- Ric8a: (TS23, RNA in situ) PMID:21267068
- Ampd3 (adenosine monophosphate deaminase 3): (TS23, RNA in situ) PMID:21267068
- Pcgf1: (TS23, RNA in situ) PMID:21267068
- Chrna7: (TS23, RNA in situ) PMID:21267068
- Iqsec3 (IQ motif and Sec7 domain 3): (TS23, RNA in situ) PMID:21267068
- Trappc14: (TS23, RNA in situ) PMID:21267068
- Agap1: (TS23, RNA in situ) PMID:21267068
- Nrxn1: (TS23, RNA in situ) PMID:21267068
- Mgst3: (TS23, RNA in situ) PMID:21267068
- Agk: (TS23, RNA in situ) PMID:21267068
- Rab39b: (TS23, RNA in situ) PMID:21267068
- Acat2: (TS23, RNA in situ) PMID:21267068
- Pirt: (TS21, RNA in situ) PMID:16139508; (TS23, RNA in situ) PMID:21267068
- Chgb: (TS23, RNA in situ) PMID:21267068
- Actl6b: (TS23, RNA in situ) PMID:21267068
- Klhl24 (kelch-like 24): (TS23, RNA in situ) PMID:21267068
- 1810055G02Rik: (TS23, RNA in situ) PMID:21267068
- Scn3b: (TS23, RNA in situ) PMID:21267068
- Trim2: (TS23, RNA in situ) PMID:21267068
- Mmp24: (TS23, RNA in situ) PMID:21267068
- Spry4: (TS23, RNA in situ) PMID:21267068
- Dmxl2: (TS23, RNA in situ) PMID:21267068
- Pnma2: (TS23, RNA in situ) PMID:21267068
- Sgtb: (TS23, RNA in situ) PMID:21267068
- Bloc1s6: (TS23, RNA in situ) PMID:21267068
- Tmem45b (transmembrane protein 45b): (TS23, RNA in situ) PMID:21267068
- Scg5: (TS23, RNA in situ) PMID:21267068
- Nuak2: (TS23, RNA in situ) PMID:21267068
- Ifi44l: (TS23, RNA in situ) PMID:21267068
- E030030I06Rik: (TS23, RNA in situ) PMID:21267068
- Madd: (TS23, RNA in situ) PMID:21267068
- Ube4a: (TS23, RNA in situ) PMID:21267068
- Gm6676: (TS23, RNA in situ) PMID:21267068
- Wasf3: (TS23, RNA in situ) PMID:21267068
- Bmp3: (TS23, RNA in situ) PMID:21267068
- Tspan7: (TS23, RNA in situ) PMID:21267068
- Rapgef6: (TS23, RNA in situ) PMID:21267068
- Ccnd1: (TS23, RNA in situ) PMID:21267068
- Rtn3: (TS23, RNA in situ) PMID:21267068
- Abat: (TS23, RNA in situ) PMID:21267068
- Cend1: (TS23, RNA in situ) PMID:21267068
- 5031439G07Rik: (TS23, RNA in situ) PMID:21267068
- Cstf3: (TS23, RNA in situ) PMID:21267068
- Bex1: (TS23, RNA in situ) PMID:21267068
- Dnajb6: (TS23, RNA in situ) PMID:21267068
- Tubb6: (TS23, RNA in situ) PMID:21267068
- Rtn1: (TS23, RNA in situ) PMID:21267068
- Patz1: (TS23, RNA in situ) PMID:21267068
- Myf6: (TS23, RNA in situ) PMID:21267068
- Dcx: (TS23, RNA in situ) PMID:21267068
- Hand2: (TS20, RNA in situ) PMID:23555309; (TS23, RNA in situ) PMID:21267068
- Diablo: (TS23, RNA in situ) PMID:21267068
- Sec11a: (TS23, RNA in situ) PMID:21267068
- Mapre2: (TS23, RNA in situ) PMID:21267068
- Plekha1: (TS23, RNA in situ) PMID:21267068
- Hand1: (TS19, RNA in situ) PMID:7649392; (TS22, RNA in situ) PMID:7649392; 3 more
- Nudt11: (TS23, RNA in situ) PMID:21267068
- Acss2: (TS23, RNA in situ) PMID:21267068
- Lonrf2: (TS23, RNA in situ) PMID:21267068
- Npc2: (TS23, RNA in situ) PMID:21267068
- Ntrk1: (TS23, RNA in situ) PMID:21267068
- Polr1d: (TS23, RNA in situ) PMID:21267068
- Scg3: (TS23, RNA in situ) PMID:21267068
- Gpc1: (TS23, RNA in situ) PMID:21267068
- Myo5a: (TS23, RNA in situ) PMID:21267068
- Syt5: (TS23, RNA in situ) PMID:21267068
- Acly: (TS23, RNA in situ) PMID:21267068
- Cpt1c: (TS23, RNA in situ) PMID:21267068
- Dner: (TS23, RNA in situ) PMID:21267068
- Serinc1: (TS23, RNA in situ) PMID:21267068
- Mapk10: (TS23, RNA in situ) PMID:21267068
- Polr3k: (TS23, RNA in situ) PMID:21267068
- Snhg11: (TS23, RNA in situ) PMID:21267068
- Stc1: (TS23, RNA in situ) PMID:21267068
- Ppp2r5b: (TS23, RNA in situ) PMID:21267068
- Fam184b: (TS23, RNA in situ) PMID:21267068
- Stmn1: (TS23, RNA in situ) PMID:21267068
- Ilf2 (interleukin enhancer binding factor 2): (TS23, RNA in situ) PMID:21267068
- Ppp1r18: (TS23, RNA in situ) PMID:21267068
- Cacng5 (calcium channel, voltage-dependent, gamma subunit 5): (TS23, RNA in situ) PMID:21267068
- Ldlr: (TS23, RNA in situ) PMID:21267068
- Parp6: (TS23, RNA in situ) PMID:21267068
- Trp53bp1: (TS23, RNA in situ) PMID:21267068
- Atp8a2: (TS23, RNA in situ) PMID:21267068
- Echdc1: (TS23, RNA in situ) PMID:21267068
- Porcn: (TS23, RNA in situ) PMID:21267068
- Ppm1a: (TS23, RNA in situ) PMID:21267068
- Trappc6b: (TS23, RNA in situ) PMID:21267068
- Atp6v1b2: (TS23, RNA in situ) PMID:21267068
- Pcdha7 (protocadherin alpha 7): (TS23, RNA in situ) PMID:21267068
- Zcchc12: (TS23, RNA in situ) PMID:21267068
- Shf: (TS23, RNA in situ) PMID:21267068
- Zmat4: (TS23, RNA in situ) PMID:21267068
- Ube2e1: (TS23, RNA in situ) PMID:21267068
- Iars1: (TS23, RNA in situ) PMID:21267068
- Pfn2: (TS23, RNA in situ) PMID:21267068
- Aldoart2: (TS23, RNA in situ) PMID:21267068
- Mrpl20 (mitochondrial ribosomal protein L20): (TS23, RNA in situ) PMID:21267068
- Abtb1: (TS23, RNA in situ) PMID:21267068
- Doc2b (double C2, beta): (TS23, RNA in situ) PMID:21267068
- Lss: (TS23, RNA in situ) PMID:21267068
- Nceh1: (TS23, RNA in situ) PMID:21267068
- Cadm1: (TS23, RNA in situ) PMID:21267068
- Tbpl1: (TS23, RNA in situ) PMID:21267068
- Rere: (TS23, RNA in situ) PMID:21267068
- Slc25a1: (TS23, RNA in situ) PMID:21267068
- Gng2: (TS23, RNA in situ) PMID:21267068
- Coa5: (TS23, RNA in situ) PMID:21267068
- Idh1: (TS23, RNA in situ) PMID:21267068
- Vps33a: (TS23, RNA in situ) PMID:21267068
- Syngr3 (synaptogyrin 3): (TS23, RNA in situ) PMID:21267068
- Atp1b1: (TS23, RNA in situ) PMID:21267068
- Atcay: (TS23, RNA in situ) PMID:21267068
- Abcg4: (TS23, RNA in situ) PMID:21267068
- Akt3: (TS23, RNA in situ) PMID:21267068
- Gsk3b: (TS23, RNA in situ) PMID:21267068
- L1cam: (TS23, RNA in situ) PMID:21267068
- Spock1: (TS23, RNA in situ) PMID:21267068
- Gdap1l1: (TS23, RNA in situ) PMID:21267068
- Dusp26 (dual specificity phosphatase 26): (TS23, RNA in situ) PMID:21267068
- Ivns1abp: (TS23, RNA in situ) PMID:21267068
- Gpsm1: (TS23, RNA in situ) PMID:21267068
- Gap43: (TS19, immunohistochemistry) PMID:12106019; (TS22, immunohistochemistry) PMID:12106019; 5 more
- Htr3b: (TS23, RNA in situ) PMID:21267068
- Lnpk: (TS23, RNA in situ) PMID:21267068
- Insig1: (TS23, RNA in situ) PMID:21267068
- Sanbr: (TS23, RNA in situ) PMID:21267068
- Zfp811: (TS23, RNA in situ) PMID:21267068
- Rtl8b: (TS23, RNA in situ) PMID:21267068
- Lmod3: (TS23, RNA in situ) PMID:21267068
- Dhcr24: (TS23, RNA in situ) PMID:21267068
- Zcchc18: (TS23, RNA in situ) PMID:21267068
- Pcsk1n: (TS23, RNA in situ) PMID:21267068
- Atp1a2: (TS23, RNA in situ) PMID:21267068
- Dlg2: (TS23, RNA in situ) PMID:21267068
- Snurf: (TS23, RNA in situ) PMID:21267068
- Elovl2: (TS23, RNA in situ) PMID:21267068
- Zfhx3: (TS23, RNA in situ) PMID:21267068
- Atp6v0e2: (TS23, RNA in situ) PMID:21267068
- Bbs9: (TS23, RNA in situ) PMID:21267068
- Gjd2: (TS23, RNA in situ) PMID:21267068
- Dpysl3: (TS23, RNA in situ) PMID:21267068
- Nipal3: (TS23, RNA in situ) PMID:21267068
- Chrna3: (TS23, RNA in situ) PMID:21267068
- Mpc1: (TS23, RNA in situ) PMID:21267068
- Pik3cd: (TS23, RNA in situ) PMID:21267068
- Zfyve27: (TS23, RNA in situ) PMID:21267068
- Pafah1b1: (TS23, RNA in situ) PMID:21267068
- Klf7: (TS23, RNA in situ) PMID:21267068
- Slc2a12: (TS23, RNA in situ) PMID:21267068
- Dcps: (TS23, RNA in situ) PMID:21267068
- Klhl7: (TS23, RNA in situ) PMID:21267068
- Gda: (TS23, RNA in situ) PMID:21267068
- Celsr3 (cadherin, EGF LAG seven-pass G-type receptor 3): (TS23, RNA in situ) PMID:21267068
- Smyd2: (TS23, RNA in situ) PMID:21267068
- Tle4: (TS23, RNA in situ) PMID:21267068
- Bmerb1: (TS23, RNA in situ) PMID:21267068
- Dnajc6: (TS23, RNA in situ) PMID:21267068
- Reep2: (TS23, RNA in situ) PMID:21267068
- Sc5d: (TS23, RNA in situ) PMID:21267068
- Smarca4: (TS23, RNA in situ) PMID:21267068
- Gdi1: (TS23, RNA in situ) PMID:21267068
- Fdps: (TS23, RNA in situ) PMID:21267068
- Pfkp: (TS23, RNA in situ) PMID:21267068
- Aktip: (TS23, RNA in situ) PMID:21267068
- Ankrd6 (ankyrin repeat domain 6): (TS23, RNA in situ) PMID:21267068
- Gdpd1 (glycerophosphodiester phosphodiesterase domain containing 1): (TS23, RNA in situ) PMID:21267068
- Usp20: (TS23, RNA in situ) PMID:21267068
- Dbh: (TS19, RNA in situ) PMID:17017126; (TS19, RNA in situ) PMID:16677628; 1 more
- Senp5: (TS23, RNA in situ) PMID:21267068
- Tcf25: (TS23, RNA in situ) PMID:21267068
- Slco3a1: (TS23, RNA in situ) PMID:21267068
- Cdh2: (TS23, RNA in situ) PMID:21267068
- Ache: (TS23, RNA in situ) PMID:21267068
- Psmd12: (TS23, RNA in situ) PMID:21267068
- Stk25: (TS23, RNA in situ) PMID:21267068
- Lcor: (TS23, RNA in situ) PMID:21267068
- Slc4a8: (TS23, RNA in situ) PMID:21267068
- Slc20a1: (TS23, RNA in situ) PMID:21267068
- Plppr3: (TS23, RNA in situ) PMID:21267068
- Prnp (prion protein): (TS23, RNA in situ) PMID:21267068
- Tspyl4: (TS23, RNA in situ) PMID:21267068
- Map4k4: (TS23, RNA in situ) PMID:21267068
- Poc5: (TS23, RNA in situ) PMID:21267068
- Th: (TS23, RNA in situ) PMID:21267068; (TS22, immunohistochemistry) PMID:9822156; 3 more
- Mprip: (TS23, RNA in situ) PMID:21267068
- Acaca: (TS23, RNA in situ) PMID:21267068
- Lpin1: (TS23, RNA in situ) PMID:21267068
- Gpr162: (TS23, RNA in situ) PMID:21267068
- Kbtbd11: (TS23, RNA in situ) PMID:21267068
- Gdpd5: (TS23, RNA in situ) PMID:21267068
- Lrrn3: (TS23, RNA in situ) PMID:21267068
- Them4 (thioesterase superfamily member 4): (TS23, RNA in situ) PMID:21267068
- BC061237: (TS23, RNA in situ) PMID:21267068
- Fxyd6 (FXYD domain-containing ion transport regulator 6): (TS23, RNA in situ) PMID:21267068
- Syt17: (TS23, RNA in situ) PMID:21267068
- Cep83: (TS23, RNA in situ) PMID:21267068
- Hspa2: (TS23, RNA in situ) PMID:21267068
- Tsbp1: (TS23, RNA in situ) PMID:21267068
- Sarm1: (TS23, RNA in situ) PMID:21267068
- Pcp4: (TS23, RNA in situ) PMID:21267068
- Rbfox1: (TS23, RNA in situ) PMID:21267068
- Tmx2: (TS23, RNA in situ) PMID:21267068
- Fhod1: (TS23, RNA in situ) PMID:21267068
- Slc31a1: (TS23, RNA in situ) PMID:21267068
- Disp2: (TS23, RNA in situ) PMID:21267068
- Xkr6: (TS23, RNA in situ) PMID:21267068
- Alkbh8: (TS23, RNA in situ) PMID:21267068
- Myt1: (TS23, RNA in situ) PMID:21267068
- Rab6a: (TS23, RNA in situ) PMID:21267068
- Fdft1: (TS23, RNA in situ) PMID:21267068
- Tfip11: (TS23, RNA in situ) PMID:21267068
- Prpsap2 (phosphoribosyl pyrophosphate synthetase-associated protein 2): (TS23, RNA in situ) PMID:21267068
- 4930555G01Rik: (TS23, RNA in situ) PMID:21267068
- Tbce: (TS23, RNA in situ) PMID:21267068
- Tub: (TS21, RNA in situ) PMID:9700199
- Smpd3: (TS23, RNA in situ) PMID:21267068
- Ptp4a1: (TS23, RNA in situ) PMID:21267068
- Dcun1d4: (TS23, RNA in situ) PMID:21267068
- Snrpn: (TS23, RNA in situ) PMID:21267068
- Gm3099: (TS23, RNA in situ) PMID:21267068
- Krt2 (keratin 2): (TS23, RNA in situ) PMID:21267068
- Acvr2b (activin receptor IIB): (TS23, RNA in situ) PMID:21267068
- Riok3: (TS23, RNA in situ) PMID:21267068
- Tlcd3b: (TS23, RNA in situ) PMID:21267068
- Phf6: (TS23, RNA in situ) PMID:21267068
- Gpr173 (G-protein coupled receptor 173): (TS23, RNA in situ) PMID:21267068
- Snap25: (TS23, RNA in situ) PMID:21267068
- Gde1: (TS23, RNA in situ) PMID:21267068
- Plekha5: (TS23, RNA in situ) PMID:21267068
- Wdfy3: (TS23, RNA in situ) PMID:21267068
- Gnao1: (TS23, RNA in situ) PMID:21267068
- Relch: (TS23, RNA in situ) PMID:21267068
- Cd200: (TS23, RNA in situ) PMID:21267068
- Nacad (NAC alpha domain containing): (TS23, RNA in situ) PMID:21267068
- Ufsp1: (TS23, RNA in situ) PMID:21267068
- Ggt7: (TS23, RNA in situ) PMID:21267068
- Chmp2a: (TS23, RNA in situ) PMID:21267068
- Sptan1: (TS23, RNA in situ) PMID:21267068
- Rundc3a: (TS23, RNA in situ) PMID:21267068
- Slc18a1: (TS23, RNA in situ) PMID:21267068
- Stx2: (TS23, RNA in situ) PMID:21267068
- Cartpt: (TS23, RNA in situ) PMID:21267068
- Pclo: (TS23, RNA in situ) PMID:21267068
- Plxna4: (TS23, RNA in situ) PMID:21267068
- Scoc: (TS23, RNA in situ) PMID:21267068
- Cyb561: (TS23, RNA in situ) PMID:21267068
- Gnb4: (TS23, RNA in situ) PMID:21267068
- Cyp51: (TS23, RNA in situ) PMID:21267068
- Sez6l2: (TS23, RNA in situ) PMID:21267068
- Ywhah: (TS23, RNA in situ) PMID:21267068
- Zfp2: (TS23, RNA in situ) PMID:21267068
- Nrsn1: (TS23, RNA in situ) PMID:21267068
- Prkar1b: (TS23, RNA in situ) PMID:21267068
- Pbk (PDZ binding kinase): (TS23, RNA in situ) PMID:21267068
- Slc36a1: (TS23, RNA in situ) PMID:21267068
- Ppm1h: (TS23, RNA in situ) PMID:21267068
- Erc2: (TS23, RNA in situ) PMID:21267068
- Ppp1r17: (TS23, RNA in situ) PMID:21267068
- Rusc1: (TS23, RNA in situ) PMID:21267068
- Cul2 (cullin 2): (TS23, RNA in situ) PMID:21267068
- Dkk1: (TS23, RNA in situ) PMID:21267068
- Nefl: (TS23, RNA in situ) PMID:21267068
- Stx7: (TS23, RNA in situ) PMID:21267068
- Slc6a2: (TS23, RNA in situ) PMID:21267068
- Camk2b: (TS23, RNA in situ) PMID:21267068
- Zfp663: (TS23, RNA in situ) PMID:21267068
- Gabarapl1 (GABA type A receptor associated protein like 1): (TS23, RNA in situ) PMID:21267068
- Chat: (TS19, RNA in situ) PMID:17017126
- Syn1: (TS23, RNA in situ) PMID:21267068
- Abca3: (TS23, RNA in situ) PMID:21267068
- Sms (spermine synthase): (TS23, RNA in situ) PMID:21267068
- Prxl2a: (TS23, RNA in situ) PMID:21267068
- Unc5b: (TS23, RNA in situ) PMID:21267068
- Hap1: (TS23, RNA in situ) PMID:21267068
- Csnk1e (casein kinase 1, epsilon): (TS23, RNA in situ) PMID:21267068
- Get3: (TS23, RNA in situ) PMID:21267068
- Zdhhc2: (TS23, RNA in situ) PMID:21267068
- Elavl2: (TS23, RNA in situ) PMID:21267068
- Gng3: (TS23, RNA in situ) PMID:21267068
- Nav1: (TS23, RNA in situ) PMID:21267068
- Megf9: (TS26, immunohistochemistry) PMID:16981854
- Atp6v0b: (TS23, RNA in situ) PMID:21267068
- Scd3: (TS23, RNA in situ) PMID:21267068
- Esyt1: (TS23, RNA in situ) PMID:21267068
- Samd10: (TS23, RNA in situ) PMID:21267068
- Hsp90aa1: (TS23, RNA in situ) PMID:21267068
- Tlx2: (TS23, RNA in situ) PMID:21267068
- Sgsm3: (TS23, RNA in situ) PMID:21267068
- Cadps: (TS23, RNA in situ) PMID:21267068
- Ap3m2: (TS23, RNA in situ) PMID:21267068
- Btbd3: (TS23, RNA in situ) PMID:21267068
- Idi1: (TS23, RNA in situ) PMID:21267068
- Tspan13: (TS23, RNA in situ) PMID:21267068
- Rab27a: (TS23, RNA in situ) PMID:21267068
- Jph4: (TS23, RNA in situ) PMID:21267068
- Kcnip1: (TS23, RNA in situ) PMID:21267068
- Dstn: (TS23, RNA in situ) PMID:21267068
- Ctnna2: (TS23, RNA in situ) PMID:21267068
- Nsg1: (TS23, RNA in situ) PMID:21267068
- Frmd5: (TS23, RNA in situ) PMID:21267068
- Mageh1: (TS23, RNA in situ) PMID:21267068
- Septin3: (TS23, RNA in situ) PMID:21267068
- Sergef: (TS23, RNA in situ) PMID:21267068
- Fabp5: (TS23, RNA in situ) PMID:21267068
- Slc25a30: (TS23, RNA in situ) PMID:21267068
- Pithd1: (TS23, RNA in situ) PMID:21267068
- Tubg2 (tubulin, gamma 2): (TS23, RNA in situ) PMID:21267068
- Slc17a5: (TS25, immunohistochemistry) PMID:16023578
- Ina (internexin neuronal intermediate filament protein, alpha): (TS23, RNA in situ) PMID:21267068
- Eloc: (TS23, RNA in situ) PMID:21267068
- Gata3: (TS23, RNA in situ) PMID:21267068
- Csdc2: (TS23, RNA in situ) PMID:21267068
- Sgcb: (TS23, RNA in situ) PMID:21267068
- Fbxl22: (TS23, RNA in situ) PMID:21267068
- Emb: (TS23, RNA in situ) PMID:21267068
- Snrpg: (TS23, RNA in situ) PMID:21267068
- Rgs7: (TS23, RNA in situ) PMID:21267068
- Phox2b: (TS20, RNA in situ) PMID:23555309; (TS20, immunohistochemistry) PMID:16677628; 1 more
- Haus3: (TS23, RNA in situ) PMID:21267068
- Stmn2: (TS19, RNA in situ) PMID:16677628; (TS23, RNA in situ) PMID:21267068; 1 more
- Dclk2: (TS23, RNA in situ) PMID:21267068
- Usp15: (TS23, RNA in situ) PMID:21267068
- Ndfip1: (TS23, RNA in situ) PMID:21267068
- Ctif: (TS23, RNA in situ) PMID:21267068
- Cflar: (TS23, RNA in situ) PMID:21267068
- Actr1a: (TS23, RNA in situ) PMID:21267068
- Zmiz2 (zinc finger, MIZ-type containing 2): (TS23, RNA in situ) PMID:21267068
- Tas2r143: (TS23, RNA in situ) PMID:21267068
- Reep1: (TS23, RNA in situ) PMID:21267068
- Frmpd2: (TS23, RNA in situ) PMID:21267068
- Klhdc2: (TS23, RNA in situ) PMID:21267068
- Fgd4: (TS23, RNA in situ) PMID:21267068
- Mpp3 (membrane protein, palmitoylated 3 (MAGUK p55 subfamily member 3)): (TS23, RNA in situ) PMID:21267068
- Acat3: (TS23, RNA in situ) PMID:21267068
- Epb41l4a: (TS23, RNA in situ) PMID:21267068
- Hmgcr: (TS23, RNA in situ) PMID:21267068
- Nnat: (TS23, RNA in situ) PMID:21267068
- Mrgpre: (TS23, RNA in situ) PMID:21267068
- Nob1: (TS23, RNA in situ) PMID:21267068
- Lad1: (TS23, RNA in situ) PMID:21267068
- Morn4: (TS23, RNA in situ) PMID:21267068
- Polb: (TS23, RNA in situ) PMID:21267068
- Zfp664: (TS23, RNA in situ) PMID:21267068
- Ddhd1 (DDHD domain containing 1): (TS23, RNA in situ) PMID:21267068
- Clcn6: (TS23, RNA in situ) PMID:21267068
- Pou6f1 (POU domain, class 6, transcription factor 1): (TS23, RNA in situ) PMID:21267068
- Carns1: (TS23, RNA in situ) PMID:21267068
- Herc1: (TS23, RNA in situ) PMID:21267068
- Gria4: (TS23, RNA in situ) PMID:21267068
- Ciapin1: (TS23, RNA in situ) PMID:21267068
- Apbb1: (TS23, RNA in situ) PMID:21267068
- Apex1: (TS23, RNA in situ) PMID:21267068
- Kcnd2: (TS23, RNA in situ) PMID:21267068
- Apc: (TS23, RNA in situ) PMID:21267068
- Rtl8a: (TS23, RNA in situ) PMID:21267068
- Hspa4l: (TS23, RNA in situ) PMID:21267068
- Lrp12: (TS23, RNA in situ) PMID:21267068
- Ncam1 (neural cell adhesion molecule 1): (TS23, RNA in situ) PMID:21267068
- Sostdc1: (TS23, RNA in situ) PMID:21267068
- Atad1: (TS23, RNA in situ) PMID:21267068
- Phox2a: (TS20, immunohistochemistry) PMID:16677628; (TS21, RNA in situ) PMID:7910552; 1 more
- Gdap2: (TS23, RNA in situ) PMID:21267068
- Mxra7: (TS23, RNA in situ) PMID:21267068
- Tppp3: (TS23, RNA in situ) PMID:21267068
- Pcbp3: (TS23, RNA in situ) PMID:21267068
- Hectd4: (TS23, RNA in situ) PMID:21267068
- Acsl4: (TS23, RNA in situ) PMID:21267068
- Vwa5b2: (TS23, RNA in situ) PMID:21267068
- Gtf2h5: (TS23, RNA in situ) PMID:21267068
- Reep5: (TS23, RNA in situ) PMID:21267068
- Dis3l2 (DIS3 like 3'-5' exoribonuclease 2): (TS23, RNA in situ) PMID:21267068
- Zfp763: (TS23, RNA in situ) PMID:21267068
- Ccdc92: (TS23, RNA in situ) PMID:21267068
- Atp8a1: (TS23, RNA in situ) PMID:21267068
- Slc39a3: (TS23, RNA in situ) PMID:21267068
- Arhgef28: (TS23, RNA in situ) PMID:21267068
- Rab6b: (TS23, RNA in situ) PMID:21267068
- Kcnj14: (TS23, RNA in situ) PMID:21267068
- Slc22a4: (TS23, RNA in situ) PMID:21267068
- Aplp1: (TS23, RNA in situ) PMID:21267068
- Smdt1: (TS23, RNA in situ) PMID:21267068
- Adgrg1: (TS23, RNA in situ) PMID:21267068
- Zhx3 (zinc fingers and homeoboxes 3): (TS23, RNA in situ) PMID:21267068
- Atl2: (TS23, RNA in situ) PMID:21267068
- Pla2g5: (TS23, RNA in situ) PMID:21267068
- Cers4: (TS23, RNA in situ) PMID:21267068
- Pip5k1c: (TS23, RNA in situ) PMID:21267068
- Cacng4: (TS23, RNA in situ) PMID:21267068
- Cdc7: (TS23, RNA in situ) PMID:21267068
- Akap6: (TS23, RNA in situ) PMID:21267068
- Fv1: (TS23, RNA in situ) PMID:21267068
- Diras1: (TS23, RNA in situ) PMID:21267068
- Ncald: (TS23, RNA in situ) PMID:21267068
- Oprl1: (TS23, RNA in situ) PMID:21267068
- Zfp954: (TS23, RNA in situ) PMID:21267068
- Gnaz: (TS23, RNA in situ) PMID:21267068
- Mapk7: (TS23, RNA in situ) PMID:21267068
- Mir291a: (TS23, RNA in situ) PMID:21267068
- Scn8a: (TS23, RNA in situ) PMID:21267068
- Dcun1d5: (TS23, RNA in situ) PMID:21267068
- Ccser1: (TS23, RNA in situ) PMID:21267068
- P2rx3: (TS22, immunohistochemistry) PMID:12351197
- Cep120: (TS23, RNA in situ) PMID:21267068
- Map2: (TS23, RNA in situ) PMID:21267068
- Zc4h2: (TS23, RNA in situ) PMID:21267068
- Ccdc184 (coiled-coil domain containing 184): (TS23, RNA in situ) PMID:21267068
- Tfap2b: (TS23, RNA in situ) PMID:21267068
- Rab2b: (TS23, RNA in situ) PMID:21267068
- Cacnb3 (calcium channel, voltage-dependent, beta 3 subunit): (TS23, RNA in situ) PMID:21267068
- Tln2 (talin 2): (TS23, RNA in situ) PMID:21267068
- Mtmr7: (TS23, RNA in situ) PMID:21267068
- Grk3: (TS23, RNA in situ) PMID:21267068
- Prepl: (TS23, RNA in situ) PMID:21267068
- Acsl5: (TS23, RNA in situ) PMID:21267068
- Ifrd1: (TS23, RNA in situ) PMID:21267068
- Ttl: (TS23, RNA in situ) PMID:21267068
- Por: (TS23, RNA in situ) PMID:21267068
- Nicn1: (TS23, RNA in situ) PMID:21267068
- Tuba3b (tubulin, alpha 3B): (TS23, RNA in situ) PMID:21267068
- Gnb3 (guanine nucleotide binding protein (G protein), beta 3): (TS23, RNA in situ) PMID:21267068
- Hmg20a: (TS23, RNA in situ) PMID:21267068
- Ppme1 (protein phosphatase methylesterase 1): (TS23, RNA in situ) PMID:21267068
- Kif5a: (TS23, RNA in situ) PMID:21267068
- Zfp7: (TS23, RNA in situ) PMID:21267068
- Chga: (TS23, RNA in situ) PMID:21267068
- Fam180a: (TS23, RNA in situ) PMID:21267068
- Gigyf1: (TS23, RNA in situ) PMID:21267068
- Sox10: (TS20, RNA in situ) PMID:23555309
- Ints15: (TS23, RNA in situ) PMID:21267068
- Supt5 (suppressor of Ty 5, DSIF elongation factor subunit): (TS23, RNA in situ) PMID:21267068
- Fastkd5: (TS23, RNA in situ) PMID:21267068
- Tmem35a: (TS23, RNA in situ) PMID:21267068
- Fbxo21: (TS23, RNA in situ) PMID:21267068
- Rad51: (TS23, RNA in situ) PMID:21267068
- Fry: (TS23, RNA in situ) PMID:21267068
- Ptprs: (TS23, RNA in situ) PMID:21267068
- Uchl1: (TS23, RNA in situ) PMID:21267068
- Sod2: (TS23, RNA in situ) PMID:21267068
- Gabrg2: (TS23, RNA in situ) PMID:21267068
- Nek1: (TS23, RNA in situ) PMID:21267068
- Mrps30: (TS23, RNA in situ) PMID:21267068
- Amer2: (TS23, RNA in situ) PMID:21267068
- Arl8a: (TS23, RNA in situ) PMID:21267068
- Slc43a2: (TS23, RNA in situ) PMID:21267068
- Bex2 (brain expressed X-linked 2): (TS23, RNA in situ) PMID:21267068
- Mettl25: (TS23, RNA in situ) PMID:21267068
- Snap91: (TS23, RNA in situ) PMID:21267068
- Clpb: (TS23, RNA in situ) PMID:21267068
- Pdxp: (TS23, RNA in situ) PMID:21267068
- Klc1 (kinesin light chain 1): (TS23, RNA in situ) PMID:21267068
- Cxcr4: (TS23, RNA in situ) PMID:21267068
- Snapc3: (TS23, RNA in situ) PMID:21267068
- Slc10a4: (TS23, RNA in situ) PMID:21267068
- Cplx1: (TS23, RNA in situ) PMID:21267068
- Ckap5 (cytoskeleton associated protein 5): (TS23, RNA in situ) PMID:21267068
- Il17d: (TS23, RNA in situ) PMID:21267068
- Anapc4: (TS23, RNA in situ) PMID:21267068
- Atp6v0c (ATPase, H+ transporting, lysosomal V0 subunit C): (TS23, RNA in situ) PMID:21267068
- Faah: (TS23, RNA in situ) PMID:21267068
- Agpat5: (TS23, RNA in situ) PMID:21267068
- Grn: (TS24, RNA in situ) PMID:12889069
- Ahi1: (TS23, RNA in situ) PMID:21267068
- Mmgt1 (membrane magnesium transporter 1): (TS23, RNA in situ) PMID:21267068
- Kidins220: (TS23, RNA in situ) PMID:21267068
- Rmp64: (TS23, RNA in situ) PMID:21267068
- Galnt6: (TS23, RNA in situ) PMID:21267068
- Trappc4: (TS23, RNA in situ) PMID:21267068
- Igsf21: (TS23, RNA in situ) PMID:21267068
- Eml6: (TS23, RNA in situ) PMID:21267068
- Pwwp3a (PWWP domain containing 3A, DNA repair factor): (TS23, RNA in situ) PMID:21267068
- Tsg101: (TS23, RNA in situ) PMID:21267068
- Cbln2: (TS23, RNA in situ) PMID:21267068
- Lin7a: (TS23, RNA in situ) PMID:21267068
- Tmem50b: (TS23, RNA in situ) PMID:21267068
- Sytl4: (TS23, RNA in situ) PMID:21267068
- Gabbr1: (TS23, RNA in situ) PMID:21267068
- Lancl2: (TS23, RNA in situ) PMID:21267068
- Arxes1: (TS23, RNA in situ) PMID:21267068
- Scrn1: (TS23, RNA in situ) PMID:21267068
- Slc18a3: (TS19, RNA in situ) PMID:17017126
- Celf3: (TS23, RNA in situ) PMID:21267068
- Pcx (pyruvate carboxylase): (TS23, RNA in situ) PMID:21267068
- Ube2d1 (ubiquitin-conjugating enzyme E2D 1): (TS23, RNA in situ) PMID:21267068
- Cetn3: (TS23, RNA in situ) PMID:21267068
- Maoa: (TS23, RNA in situ) PMID:21267068
- Slc38a1: (TS23, RNA in situ) PMID:21267068
- Wdr37: (TS23, RNA in situ) PMID:21267068
- Mkrn3: (TS23, RNA in situ) PMID:21267068
- Rps6ka2: (TS23, RNA in situ) PMID:21267068
- Syt1: (TS23, RNA in situ) PMID:21267068
- Creld1: (TS23, RNA in situ) PMID:21267068
- Cdh8 (cadherin 8): (TS23, RNA in situ) PMID:21267068
- Rps6kl1: (TS23, RNA in situ) PMID:21267068
- Apc2: (TS23, RNA in situ) PMID:21267068
- Gpc2: (TS23, RNA in situ) PMID:21267068
- Satb1: (TS23, RNA in situ) PMID:21267068
- Shtn1: (TS23, RNA in situ) PMID:21267068
- Mllt11: (TS23, RNA in situ) PMID:21267068
- Mmd2: (TS23, RNA in situ) PMID:21267068
- Mapt: (TS23, RNA in situ) PMID:21267068
- Hdac10 (histone deacetylase 10): (TS23, RNA in situ) PMID:21267068
- Gm16434: (TS23, RNA in situ) PMID:21267068
- Nipsnap1: (TS23, RNA in situ) PMID:21267068
- Retreg2: (TS23, RNA in situ) PMID:21267068
- Tubb3 (tubulin, beta 3 class III): (TS20, RNA in situ) PMID:16677628; (TS19, RNA in situ) PMID:16677628; 2 more
- Vat1l: (TS23, RNA in situ) PMID:21267068
- Noc3l: (TS23, RNA in situ) PMID:21267068
- Ppm1l: (TS23, RNA in situ) PMID:21267068
- Kif1a: (TS23, RNA in situ) PMID:21267068
- Fam216a (family with sequence similarity 216, member A): (TS23, RNA in situ) PMID:21267068
- Rab31: (TS23, RNA in situ) PMID:21267068
- Tspan17: (TS23, RNA in situ) PMID:21267068
- Olfm1: (TS23, RNA in situ) PMID:21267068
- Fsd1: (TS23, RNA in situ) PMID:21267068
- Adcyap1r1: (TS23, RNA in situ) PMID:21267068
- Prkar1a: (TS23, RNA in situ) PMID:21267068
- Rgs4: (TS23, RNA in situ) PMID:21267068; (TS21, RNA in situ) PMID:14627646
- Rhebl1: (TS23, RNA in situ) PMID:21267068
- Atp7a: (TS23, RNA in situ) PMID:21267068
- Kif3c: (TS23, RNA in situ) PMID:21267068
- Eif2b1: (TS23, RNA in situ) PMID:21267068
- Crmp1: (TS23, RNA in situ) PMID:21267068
- Cd9: (TS23, RNA in situ) PMID:21267068
- Nckap1: (TS23, RNA in situ) PMID:21267068
- Cript (cysteine-rich PDZ-binding protein): (TS23, RNA in situ) PMID:21267068
- Copb2: (TS23, RNA in situ) PMID:21267068
- Mycbp2: (TS23, RNA in situ) PMID:21267068
- Mrps27: (TS23, RNA in situ) PMID:21267068
- Nefm: (TS23, RNA in situ) PMID:21267068
- Wnt5b: (TS23, RNA in situ) PMID:21267068
- Tecr: (TS23, RNA in situ) PMID:21267068
- Hsbp1: (TS23, RNA in situ) PMID:21267068
- Pgap4: (TS23, RNA in situ) PMID:21267068
